# somatic stem cell division

Organism: Xenopus tropicalis
Source: Gene Ontology annotations
Aspect: biological process
Evidence codes: ISS sequence or structural similarity

The self-renewing division of a somatic stem cell, a stem cell that can give rise to cell types of the body other than those of the germ-line.

Genes annotated directly (1):
- zfp36l2 (ZFP36 ring finger protein-like 2): acts upstream of or within, ISS

Identifier: GO:0048103
Synonyms: somatic stem cell renewal
Parent terms: is a stem cell division
